Organism: Xenopus laevis
Source: Gene Ontology annotations
Aspect: biological process
Evidence codes: ISS sequence or structural similarity

Genes annotated directly: acts upstream of or within, ISS (4):
- mau2.S
- dscc1.L
- nipbl.L (NIPBL, cohesin loading factor L homeolog)
- nipbl.S (NIPBL, cohesin loading factor S homeolog)

GO term: maintenance of mitotic sister chromatid cohesion
The process in which the association between sister chromatids of a replicated chromosome is maintained as chromosomes condense, attach to the spindle in a bipolar orientation, and congress to the metaphase plate during a mitotic cell cycle.
Identifier: GO:0034088
Parent terms: is a maintenance of sister chromatid cohesion; part of mitotic sister chromatid cohesion
